SNORD54 (Homo sapiens): relations recorded in curated interaction databases

SNORD54 interacts with RNA18S5 (IntAct) [PMID 27184079]; SHMT2 (BioGRID) [PMID 22658674].